84311
Homo sapiens, Enrichr library huMAP

Set type: proteins that physically interact with the named protein or belong to its complex
Resource: http://proteincomplexes.org/

Genes (37):
MALSU1, MRPL10, MRPL11, MRPL13, MRPL14, MRPL16, MRPL17, MRPL18, MRPL19, MRPL2, MRPL20, MRPL21, MRPL22, MRPL24, MRPL27, MRPL28, MRPL3, MRPL30, MRPL32, MRPL34, MRPL38, MRPL39, MRPL4, MRPL40, MRPL41,
MRPL43, MRPL46, MRPL47, MRPL48, MRPL50, MRPL51, MRPL55, MRPL57, MRPL58, MRPL9, MRPS18A, MTERF3
